ZNF365 (zinc finger protein 365)
Homo sapiens, ChEA3 tissue library, cervix

Content: genes co-expressed with the factor in samples of this tissue

Co-expressed genes (300):
BEST3, COL28A1, CALM2P2, ZCWPW2, RNF180, UGT1A1, ZNF670-ZNF695, AC004076.7, RAB36, ZNF552, HTN1, PRMT8, MBD5, GPR4, ZNF440, NSG1, DCC, PRORY, AC138517.6, WFDC11, RP11-153M7.3, KANSL1L, BCAS3, P2RX2, GSG1,
TTPAL, CATSPER2, SNX18P12, SUCLG2P4, SEPTIN14, HERC2P5, LRRC43, ABCC9, HERC2P8, PMCHL2, BCAS4, C4orf36, AC145141.1, ZNF83, CCDC125, CTD-2349B8.1, LGALS14, FAM180A, DSCAM, HAVCR1, AC068044.1, NRROS, SRP72P2, RP11-262D11.2, SLC39A5,
FAM197Y2, SNX29P2, NOXO1, GOLGA2P9, ABCC13, ATP12A, MCHR2, RP11-805F19.4, AC126365.1, MYH4, SPTSSB, GLYATL2, OR7E21P, MYH13, RAC1P4, CH17-125A10.1, SNX18P14, ZIC4, KRTAP5-4, CTC-559E9.6, HNRNPA1P43, NBEAP1, RP11-417N10.5, RP11-455G16.1, RBMXP2,
RP1-140J1.4, CCDC60, ILDR1, KRT8P24, UGT2A1, HNRNPABP1, KRT18P51, RGS11, PPIAP13, DNM1P46, RASL10A, CCDC144NL, CRB3, GNRHR2, LRRTM4, EXD1, KNG1, DMGDH, UBAP1L, ZFP2, CEP112, GFRA1, PPP1R14BP2, TAF8, LRRC37A5P,
LRCH3, SCD5, NOTO, TEKT3, PPM1D, BHMT, BDKRB1, ILKAP, LAMB4, PCP4, NRL, AC008072.1, TMEM86A, RAMP3, CLN8, RP11-542C16.2, SUN3, ADGB, ZNF461, RP11-74M13.4, OPA3, HMGN2P3, RELN, PDE1B, GDF5-AS1,
SHANK2, IDI2, CCDC157, PPP1R13B, CIART, AC104306.1, CYCSP35, ZNF519, EEF1A1P5, TTLL10, NPM1P27, AC009237.8, GRB14, TUBA5P, ZSWIM7, SKA2P1, RP11-648O15.1, EPHA10, NIBAN3, GFRAL, CLCN3P1, SAR1B, ZNF432, FANCD2OS, GP2,
RPL12P42, ZNF250, AIRIM, INSL3, IRAK1BP1, KANK3, RP4-673D20.3, TMEM106B, ATP9B, GPR27, TSPAN19, L2HGDH, RAD9B, AC006486.9, CRIPTO, AC098614.2, RP11-553P9.1, CELP, RP11-457M11.6, SLFN12L, CYP2B6, POLN, DYNC2LI1, ZNF782, LLNLF-173C4.1,
RPH3A, PPP2R3A, HOXC5, COX18, KCTD18, KRT8P18, AKAP5, C6orf141, ZNF17, RP11-756P10.3, METTL2B, PLEKHB1, PLPPR3, NAP1L1P1, GPR137C, FHIT, TLR7, CCL16, C12orf60, ASB3, ZNF101, TRIM61, CTD-2554C21.2, KCNMB2, TMC1,
CTC-429P9.4, LRMDA, GRAMD4P3, IFT22, TFDP2, ZNF107, ACSBG1, CPAMD8, ASPA, RP11-849H4.2, RPS11P6, PDE6A, GNGT1, PTPN7, TRIM37, TBX2, NEDD4, ZNF8, CHRNA3, TMEM67, SLC30A8, FSD1, SHISA9, VSIG1, AL354828.2,
APPBP2, KCNA7, KRT8P11, PCDHA10, RP11-231P20.6, ZNF274, CACNG4, GREB1, LRTOMT, CA5A, C1orf50, NLGN4Y, ACADSB, TADA2B, CTB-134H23.3, COL9A1, ZNF418, FREM2, RP3-499B10.3, CLUL1, IQCN, GTF2IRD2P1, AC136289.1, CRCP, KIAA0408,
GPR143, AC027612.3, HNRNPA1P40, NPAP1P2, SLC19A3, SSTR2, PCDHB16, ZNF264, NUP42, AC092933.4, AC074019.2, SEC14L6, DRC3, SHH, ORAI2, ZFYVE26, TBXA2R, SLC27A5, CASP2, PCDHGA8, RIC3, FSIP2, BCAS1, ZNF677, FBXL18,
ZNF99, ZNF487, SLC13A3, MPP4, PARP15, PAPOLG, GABRB3, TBC1D22A, ZSCAN30, POTEE, KRTCAP3, TRIM69, C10orf67, TOP6BL, PYROXD2, RP11-229P13.2, CHRNA7, CFAP54, ZNF829, CTB-50L17.14, PCDHA4, PPM1F, KCNAB3, OTUD6A, RP11-1016B18.1
